Organism: Homo sapiens
Source: Enrichr library Virus-Host PPI P-HIPSTer 2020
Set type: human proteins that interact, or are predicted to interact, with a virus or viral protein
Resource: http://phipster.org/

Genes (414):
A8MQB9, ABL1, ABL2, ACAP1, ACVRL1, AKT1, ALK, ANK1, ANK2, ANKDD1A, ANKDD1B, ANKK1, ANKRD1, ANKRD28, ANKRD31, ANKRD34B, ANKRD55, ANKRD61, ANKRD65, ANKRD66, ANKS1A, ANKS1B, ANKS3, APP, ARAF,
ARHGEF4, ARRB2, ASB11, ASB14, ASB15, ASB18, ASB2, ASB6, ATM, ATXN3, AURKA, AURKB, AXL, B2M, BAG3, BARD1, BLK, BMPR1A, BMX, BRAF, BRCA1, BRSK1, C1QBP, CAB39, CAB39L,
CABLES1, CAMK1, CAMK2A, CAMK2B, CAMK2D, CAMK2G, CAMKK1, CAMKK2, CAMTA2, CCNA1, CCNA2, CCNB1, CCNB2, CCND1, CCND2, CCND3, CCNE1, CCNG1, CCNG2, CCNI, CCNL2, CCNP, CCNT1, CCNT2, CCNYL3,
CD8A, CDK1, CDK11A, CDK11B, CDK14, CDK18, CDK2, CDK4, CDK5, CDK5R1, CDK5R2, CDK8, CDK9, CDKL1, CDKL4, CDKN2A, CDKN2C, CHEK1, CHEK2, CHUK, CLK3, COBL, CSF1R, CSK, CSNK1A1,
CSNK1D, CSNK1E, CSNK1G2, CSNK2A1, CSNK2A2, CSNK2A3, CTNNB1, DAPK1, DAPK2, DAPK3, DCLK2, DIPK1A, DIPK2B, DYNLL1, DYRK1A, DYRK1B, EGFR, EHMT1, EHMT2, EIF2AK2, ELAVL1, EP300, EPHA10, EPHA2, EPHA3,
EPHA4, EPHA7, EPHA8, EPHB1, EPHB2, EPHB3, EPHB4, EPN1, EPS15, ERN2, ESPNL, ESR1, EZR, FANK1, FER, FES, FGFR1, FGFR2, FGFR3, FGFR4, FGR, FLT1, FN1, FRK, FYN,
GAB2, GIT2, GRB2, GRK2, GRK4, GRK5, GRK6, GRK7, GSK3A, GSK3B, H2BC21, HDAC1, HGS, HIPK1, HLA-DMA, HNRNPA1, HNRNPA2B1, HNRNPA3, HNRNPH1, HNRNPK, HNRNPM, HSP90AA1, HSPA5, HSPA8, IBTK,
IGF1R, ILK, INSR, IRAK1, IRAK2, IRAK3, IRAK4, ITGA4, ITK, JAK1, JAK2, JAK3, KIDINS220, LATS1, LATS2, LCK, LILRB1, LILRB2, LIMK1, LIMK2, LMTK3, LRRK2, LTK, LYN, MAK,
MAP2K2, MAP2K3, MAP2K4, MAP2K7, MAP3K1, MAP3K10, MAP3K11, MAP3K14, MAP3K19, MAP3K2, MAP3K3, MAP3K4, MAP3K5, MAP3K7, MAP3K8, MAP4K1, MAP4K2, MAP4K4, MAP4K5, MAPK1, MAPK11, MAPK12, MAPK14, MAPK3, MAPK6,
MAPKAPK2, MAPKAPK3, MAPKAPK5, MARK2, MARK3, MARK4, MAST1, MAST2, MAST4, MASTL, MATK, MEF2A, MEF2C, MEF2D, MSN, MUSK, MYC, MYH9, MYLK, MYLK2, NCR2, NDUFA9, NEK10, NEK4, NEK5,
NEK6, NEK8, NFKB1, NFKB2, NLK, NOS1, NOTCH1, NOTCH2, NOTCH3, NPM1, NTRK1, NUAK1, NUAK2, NUDT12, OXSR1, PABPC1, PAK1, PAK2, PAK4, PAK6, PASK, PBK, PDGFRA, PDPK1, PDPK2P,
PFAS, PHKG2, PIM1, PIM2, PKDCC, PKM, PKN1, PKN3, PLA2G6, PLK1, PLS3, PNCK, PPP1R12A, PPP1R13B, PRKAA1, PRKAB1, PRKAB2, PRKACA, PRKACB, PRKAR1B, PRKAR2A, PRKAR2B, PRKCA, PRKCB, PRKCD,
PRKCE, PRKCG, PRKCI, PRKCQ, PRKCZ, PRKD1, PRKD2, PRKG1, PRKX, PRKY, PSKH1, PSMD4, PTK2, PTK2B, PTK6, PTPN1, RAD23B, RAF1, RB1, RBL1, RBL2, RBM10, RET, RIPK2, RIPK3,
RIPK4, ROCK2, ROS1, RPA3, RPS6KA1, RPS6KA2, RPS6KA3, RPS6KA4, RPS6KA6, RPS6KB1, RSF1, RSKR, RUNX1T1, SBK1, SBK2, SBK3, SCYL1, SFN, SGK2, SH2B2, SH2D2A, SHF, SIK1, SIK2, SIK3,
SQSTM1, SRC, SRMS, SRPK2, SRPK3, STAT1, STAT3, STK11, STK24, STK25, STK26, STK3, STK32A, STK32B, STK36, STK4, STK40, STKLD1, STRADB, STYK1, SUMO1, SUMO2, SYK, TANC2, TAOK1,
TAOK2, TARS1, TBP, TEC, TESK2, TEX14, TGFBR1, TIE1, TNIK, TNK2, TP53, TP53RK, TRIB3, TRIO, TSSK2, TSSK3, TSSK6, TTBK1, TUBA1A, TUBA1C, TUBA3C, TUBA4A, TUBB4B, TYK2, UBC,
UBD, UIMC1, ULK1, ULK2, USP39, VCAM1, VCP, VRK2, YWHAB, YWHAE, YWHAG, YWHAH, YWHAQ, YWHAZ

Gene set: Horsepox virus HSPV050 (Ser/Thr kinase; Provisional)
